Relations of Homo sapiens MPV17L2 in curated interaction databases, through Pathway Commons

MPV17L2 interacts with DDX39A (BioGRID) [PMID 32393512]; PCNT (IntAct/BioGRID) [PMID 26496610]; TRDN (IntAct/BioGRID) [PMID 28514442, 33961781].